positive regulation of behavior (GO:0048520)
Caenorhabditis elegans, WormEnrichr library Coexpression Predicted GO Biological Process 2018

Set type: genes predicted for the term from their co-expression with genes already linked to it

Genes (200):
abts-3 acr-12 acr-14 acr-2 acy-1 acy-2 aex-3 amt-3 avr-14 B0198.3 bug-1 cab-1 cal-4 capa-1 cat-1 ccb-1 cdka-1 cdkl-1 ceh-17 ceh-24 cha-1 che-11 che-12 cho-1 ckk-1
ckr-2 cle-1 clip-1 cls-3 cmk-1 cpna-4 cpna-5 cwp-5 daf-19 daf-37 daf-5 dgk-1 dop-1 dop-2 dop-3 dop-5 dyf-2 dyn-1 eat-4 egl-2 egl-21 egl-36 egl-47 exp-1 F09G8.5
F10E7.9 F21D12.3 F54C9.7 flp-1 flp-12 flp-9 gar-1 gar-2 gbb-1 gbb-2 gcy-18 gcy-32 gcy-8 glc-3 glr-1 glr-3 glr-5 gnrr-4 gpa-14 gpa-3 gpa-7 gpcp-1 ida-1 ift-139 inpp-1
ins-3 irk-1 jnk-1 kin-1 kvs-1 lad-2 lgc-31 lgc-36 lgc-38 lgc-39 lgc-4 lgc-41 lgc-46 lgc-56 lgc-57 lgc-58 lim-4 lin-59 lite-1 lron-14 M03C11.1 madd-4 mapk-15 marc-5 mcp-1
mec-1 mec-10 mec-17 mec-18 mec-3 mec-4 mec-7 mec-9 mgl-3 mod-1 mps-1 nca-2 ncx-4 ncx-5 nlp-14 nmr-1 npr-16 npr-18 npr-24 npr-27 npr-3 nsf-1 olrn-1 osm-1 osm-5
pag-3 pde-1 pde-3 pde-4 pdfr-1 plc-1 plx-2 ptl-1 ptp-3 qui-1 rab-3 rbf-1 rga-6 rgs-1 rimb-1 rpm-1 sad-1 sbt-1 scd-2 ser-2 ser-3 ser-7 slo-1 slo-2 snet-1
snn-1 snt-3 snt-4 snt-7 sol-1 sra-12 sulp-1 syd-1 syg-1 tag-180 tbc-16 tbc-18 tbc-8 tig-2 trk-1 trp-1 trp-2 twk-17 twk-29 twk-43 tyra-2 tyra-3 ubc-17 ubc-21 unc-10
unc-103 unc-104 unc-119 unc-13 unc-14 unc-16 unc-17 unc-18 unc-2 unc-25 unc-26 unc-30 unc-36 unc-41 unc-47 unc-58 unc-7 unc-73 unc-77 unc-79 unc-80 unc-86 unc-9 zag-1 zfp-1
